regulation of cell communication
Caenorhabditis elegans, Gene Ontology annotations

Any process that modulates the frequency, rate or extent of cell communication. Cell communication is the process that mediates interactions between a cell and its surroundings. Encompasses interactions such as signaling or attachment between one cell and another cell, between a cell and an extracellular matrix, or between a cell and any other aspect of its environment.

Identifier: GO:0010646
Parent terms: is a regulation of cellular process
Regulates: regulates cell communication
Child terms with annotated genes: regulation of signal transduction (369); positive regulation of cell communication (157); negative regulation of cell communication (155); regulation of cell communication by electrical coupling (1); regulation of hormone secretion (3); regulation of transmission of nerve impulse (2); regulation of Wnt protein secretion (2); regulation of trans-synaptic signaling (98)
Aspect: biological process
Further genes annotated only to more specific terms: 464
Evidence codes: IEA electronic annotation

Genes annotated directly: involved in, IEA (4):
tpa-1, kcmf-1, dgk-3, pkc-1
